Organism: Homo sapiens
Source: Enrichr library Rare Diseases AutoRIF ARCHS4 Predictions
Set type: genes associated with a disease
Resource: https://amp.pharm.mssm.edu/geneshot/

Genes (200):
SMG5, PKM, ZSWIM8, PRR12, AP3D1, SEPTIN9, TNRC18, PPP1R12C, PNPLA6, SLC4A2, CIC, DNM2, PRRC2B, ARHGEF2, TTYH3, SUPT6H, PPP1R9B, HUWE1, MAFG, XAB2, SCAF1, NUMA1, DYNC1H1, GPR107, TRIO,
U2AF2, GNB1, USF2, GRINA, TRIM28, LRRC59, DNAJC5, PRKCSH, INTS1, APP, SDF4, SIN3B, ARHGAP35, STRN4, CHPF2, PTPA, CLPTM1, KDM5C, PPP6R1, FBRS, MGAT4B, MOGS, USP19, EEF2, TNPO2,
CLCN7, SRRM2, CCAR2, NDST1, SNRNP70, NUCB1, GATAD2A, AKT1S1, ATXN2L, REXO1, BAG6, TMEM63B, AKT1, FBXL19, ARFGAP1, ACTN4, TFE3, ATN1, CNOT3, FLNA, UPF1, RAI1, CHMP4B, EIF4G1, CDC42BPB,
NIBAN2, SBF1, NACC1, BCAR1, PTBP1, SREBF2, OGFR, TAOK2, LRP10, LONP1, FLII, DCAF15, RAB5C, ARHGEF11, WDR81, CAPNS1, GAA, SENP3, CARM1, SART1, TMEM259, PIEZO1, APH1A, DVL3, ZC3H7B,
HTT, BSG, RAD23B, RAB35, HNRNPUL2-BSCL2, SPTAN1, TLN1, RP11-958N24.1, BTBD2, ZNF865, LAMP1, ANKRD52, HCFC1, NEURL4, MAPKAPK2, ANAPC2, MINK1, SRCAP, NACC2, PRPF8, ACAP3, GANAB, PRPF19, IRAK1, SKI,
CNOT12, SEC16A, TPD52L2, TMEM184B, DVL1, MPRIP, HIRA, SH3BP5L, CENPB, CSNK1G2, RNF40, ABCC1, PRKACA, KLC2, KHSRP, GAK, MLLT1, WDR1, UBA1, PLEKHM2, INF2, HNRNPL, SEC61A1, ACIN1, FAM168B,
RPS6KA4, RUSF1, SBNO2, SYMPK, NFE2L1, NCOR2, PKD1P1, ERF, BCL9L, GNB2, MAFK, TBC1D9B, NOP9, GCN1, SCRIB, GSK3A, PLXNB2, TRAF7, PIP5K1C, ISY1-RAB43, ZDHHC5, ATXN7L3, SZRD1, HNRNPUL1, ABL1,
MYH9, CEP170B, GTF3C1, CMTR1, CLUH, KLF16, PHRF1, INPPL1, DAPK3, MYO9B, HDLBP, EIF3B, MYO1C, RAPGEF1, PRRC2A, NELFB, LASP1, PTPN23, BLTP2, SLC39A7, YKT6, PCNX3, POLR2A, SUPT5H, GBF1

Gene set: Tuberous sclerosis type 1
